# Obesity, Visceral

Organism: Homo sapiens
Source: DisGeNET, all sources
Class: Sign or Symptom

Score 0.3 or more (1):
HSD11B1

Score below 0.1, mostly text-mined (54):
LEP ADIPOQ APOB SERPINE1 CNBP ADRB3 AGT AGTR1 NR3C1 IGF1 IL6 IL10 LPL PPARG TNF AGTRAP PNPLA3 ALDH1A1 APOC3 APOE CETP CRP DPP4 FABP2 GRN
HMOX1 INSRR IRS1 LECT2 LIPC MMP9 MTTP SERPINF1 RBP4 REN RIT2 SLC5A2 SULT2A1 THBS1 H6PD ADAMTS13 SIRT1 SPAG8 RNU1-1 GPR162 SGSM3 ANGPTL4 RETN PNPLA2 JPH3
CIDEC FTO MIR27B MIR146B

UMLS: C2936179
